Organism: Homo sapiens
Source: miEAA, GO Annotations indirect mature

microRNAs (3):
hsa-miR-1260b hsa-miR-484 hsa-miR-92a-3p

microRNA set: histone H3-R2 demethylation (GO:0070078)
